# HP_SEVERE_HEARING_IMPAIRMENT

Organism: Homo sapiens
Source: MSigDB 2026.2.Hs, Human Phenotype Ontology

Severe hearing impairment. A severe form of hearing impairment (61-80 dB) in which individuals can only hear a few words spoken at a high volume and experience significant difficulty perceiving speech at normal levels. [https://orcid.org/0000-0002-0736-9199, PMID:40407660]

Members (15):
- BRAF (B-Raf proto-oncogene, serine/threonine kinase)
- COL1A2 (collagen type I alpha 2 chain)
- GPSM2 (G protein signaling modulator 2)
- ALMS1 (ALMS1 centrosome and basal body associated protein)
- IKZF2 (IKAROS family zinc finger 2)
- GJB6 (gap junction protein beta 6)
- PTPN11 (protein tyrosine phosphatase non-receptor type 11)
- KMT2D (lysine methyltransferase 2D)
- GJB2 (gap junction protein beta 2)
- CHSY1 (chondroitin sulfate synthase 1)
- ATP6V1B1 (ATPase H+ transporting V1 subunit B1)
- RAF1 (Raf-1 proto-oncogene, serine/threonine kinase)
- VSX1 (visual system homeobox 1)
- TRIOBP (TRIO and F-actin binding protein)
- ATP6V1B2 (ATPase H+ transporting V1 subunit B2)

Exact source: HP:0012714
